# G11911BT

Organism: Homo sapiens
Source: Enrichr library GlyGen Glycosylated Proteins 2022
Set type: proteins carrying a glycan
Resource: https://www.glygen.org/

Genes (70):
AHSG ALB APOB APOD APOF APOH AZGP1 BGN C4A C4B C6 C9 CALU CCDC138 CD63 CELA3B CFH CFI CLU COL5A1 COL6A1 CP CTSC CTSD DCN
EGFR FBN1 FGB FGG FN1 GFRA1 GLB1 GOLGA8A GOLGA8B GOLM1 HP HPX HRG ITGA2 ITIH2 ITIH3 ITIH4 KLKB1 KNG1 LUM NPNT OLFML3 ORM1 ORM2 PGLYRP2
PIGR PIP PON1 PSAP RIF1 SCN4A SELENOP SERPINA1 SERPINA3 SERPINA4 SERPINA5 SERPINA7 SERPINC1 SERPING1 ST3GAL1 TF TFRC TIMP1 VTN WFDC2
